Organism: Mus musculus
Source: miEAA, GO Annotations indirect mature

microRNAs (51):
- mmu-miR-466k
- mmu-miR-466i-3p
- mmu-miR-1195
- mmu-miR-466c-5p
- mmu-miR-30e-5p
- mmu-miR-324-3p
- mmu-miR-190a-5p
- mmu-miR-139-5p
- mmu-miR-136-5p
- mmu-miR-466i-5p
- mmu-miR-17-5p
- mmu-miR-382-5p
- mmu-miR-7018-3p
- mmu-miR-466p-5p
- mmu-miR-466l-5p
- mmu-miR-669c-3p
- mmu-miR-362-3p
- mmu-miR-466f-3p
- mmu-miR-466q
- mmu-miR-466b-5p
- mmu-miR-764-3p
- mmu-miR-26a-5p
- mmu-miR-3082-5p
- mmu-miR-1187
- mmu-miR-467f
- mmu-miR-1843b-5p
- mmu-miR-466o-5p
- mmu-miR-7023-3p
- mmu-miR-3108-5p
- mmu-miR-511-5p
- mmu-miR-9-5p
- mmu-miR-129-5p
- mmu-miR-329-3p
- mmu-miR-181a-5p
- mmu-miR-140-5p
- mmu-miR-3089-5p
- mmu-miR-466e-5p
- mmu-miR-466d-5p
- mmu-miR-804
- mmu-miR-665-3p
- mmu-miR-499-5p
- mmu-miR-5135
- mmu-miR-539-5p
- mmu-miR-340-5p
- mmu-miR-759
- mmu-miR-133a-3p
- mmu-miR-466a-5p
- mmu-let-7b-5p
- mmu-miR-1894-3p
- mmu-miR-7068-3p
- mmu-miR-146a-5p

microRNA set: positive regulation of calcium ion import across plasma membrane (GO:1905665)
